# decreased arginine catabolic process to proline

Organism: Schizosaccharomyces pombe
Source: PomBase single-locus phenotype annotations

A cellular process phenotype observed in the vegetative growth phase of the life cycle in which the occurrence of the breakdown of arginine into other compounds, including proline, is decreased.

Genes whose perturbation gives this phenotype (1):
- car2 (ornithine transaminase Car2): car2delta (deletion, Substance quantification) PMID:20460254

Identifier: FYPO:0003455
Synonyms: decreased arginine catabolic process to proline during vegetative growth; decreased arginine catabolism to proline; reduced arginine catabolic process to proline
Parent terms: is a cellular metabolism phenotype during vegetative growth
